FLUNARIZINE DIHYDROCHLORIDE
Homo sapiens, DGIdb

Targets (5):
- ATM (ATM serine/threonine kinase): DTC
- CACNA1H (calcium voltage-gated channel subunit alpha1 H): DTC
- GMNN (geminin DNA replication inhibitor): DTC
- HIF1A (hypoxia inducible factor 1 subunit alpha): DTC
- RCE1 (Ras converting CAAX endopeptidase 1): DTC
